regulation of membrane potential
Schizosaccharomyces pombe, Gene Ontology annotations

Any process that modulates the establishment or extent of a membrane potential, the electric potential existing across any membrane arising from charges in the membrane itself and from the charges present in the media on either side of the membrane.

Identifier: GO:0042391
Parent terms: is a regulation of biological quality
Aspect: biological process
Evidence codes: IEA electronic annotation; IMP mutant phenotype

Genes annotated directly (3):
- nhe1 (plasma membrane/prospore membrane sodium ion/proton antiporter Nhe1/Sod2): involved in, IEA
- sod22 (plasma membrane sodium ion/proton antiporter Sod22): involved in, IEA
- trk2 (plasma membrane potassium ion transmembrane transporter Trk2): involved in, IMP PMID:16164595
